# Ulcerative Colitis In Remission

Organism: Homo sapiens
Source: Harmonizome dataset DisGeNET Gene-Disease Associations
Set type: disease
Association: gene-disease associations curated from genetic association studies
Measurement: genetic association by data aggregation from genome-wide association and other genetic association studies

Genes (11):
CD68, CRP, CXCL16, CXCL8, CXCR6, IL10, IL22, LBP, SOCS3, STAT3, TNF

Link: https://www.disgenet.org/browser/0/1/0/C3697010
